Organism: Homo sapiens
Source: Harmonizome dataset GO Molecular Function Annotations 2023
Set type: molecular function
Association: gene-molecular function associations from curated gene annotations
Measurement: association by literature curation

Genes (14):
BST2, COL4A3, FETUB, LXN, NGF, RARRES1, RECK, SPOCK1, SPOCK2, SPOCK3, TIMP1, TIMP2, TIMP3, TIMP4

Gene set: metalloendopeptidase inhibitor activity
Stops, prevents or reduces the activity of metalloendopeptidases, enzymes that catalyze the hydrolysis of nonterminal peptide bonds in a polypeptide chain and contain a chelated metal ion at their active sites which is essential to their catalytic activity. (Gene Ontology, GO_0008191)
Link: http://amigo.geneontology.org/amigo/term/GO:0008191
